# TG(22:2(13Z,16Z)/14:0/22:6(4Z,7Z,10Z,13Z,16Z,19Z))

Organism: Homo sapiens
Source: Harmonizome dataset HMDB Metabolites of Enzymes
Set type: metabolite
Association: protein-metabolite associations by manual literature curation
Measurement: association by literature curation

Genes (34):
APOA1, APOA4, APOA5, APOB, APOC3, APOE, CD36, CEL, CES1, CETP, CPT1A, CPT1B, CPT2, DGAT1, DGAT2, LIPA, LIPC, LIPE, LIPF, LIPG, LPL, MGLL, MOGAT1, MOGAT2, MOGAT3,
MTTP, P4HB, PLB1, PNLIP, PNLIPRP1, PNLIPRP2, PNPLA3, PNPLA4, SLC27A1

Link: http://www.hmdb.ca/metabolites/HMDB54349
